Organism: Macaca mulatta
Source: Gene Ontology annotations
Aspect: molecular function
Evidence codes: IEA electronic annotation

Genes annotated directly (1):
- NOD2 (nucleotide binding oligomerization domain containing 2): enables, IEA

GO term: muramyl dipeptide binding
Interacting selectively and non-covalently, in a non-covalent manner, with muramyl dipeptide; muramyl dipeptide is derived from peptidoglycan.
Identifier: GO:0032500
Parent terms: is a monocarboxylic acid binding; is a carbohydrate derivative binding
